Organism: Mus musculus (genes given as human orthologs)
Source: Harmonizome dataset MPO Gene-Phenotype Associations
Set type: phenotype
Association: gene-phenotype associations from phenotyping studies of knockout mice
Measurement: association by various assays depending on phenotype

Genes (508):
ACTC1, ACVR1, ADAR, ADCYAP1, ADM, AIFM1, AKT3, ALMS1, AMER1, AMN, ANTXR2, APAF1, APC, APC2, APEX1, ARHGAP1, ARID3B, ARIH2, ASTN1, ASXL1, ATF4, ATP7A, ATR, AURKB, B3GNT2,
BAG3, BAG6, BBS1, BCL11B, BCL2, BCL2L1, BCL2L11, BDNF, BECN1, BIRC6, BLNK, BMP4, BMPR1A, BMPR1B, BRAF, BRCA1, BRCA2, BRD1, BRD2, BSX, BTRC, BUB1B, C1QA, CACFD1, CACNA1A,
CALCRL, CALR, CAPRIN1, CASP3, CASP8, CAST, CBFB, CBS, CCBE1, CCDC47, CCNI, CCR2, CD200, CD22, CD27, CD28, CD38, CD3E, CD3G, CDC20, CDC25A, CDCA8, CDH4, CDH5, CDK11A,
CDK5RAP2, CDK6, CDK7, CDKN1C, CDX2, CEBPB, CERS1, CFLAR, CHD7, CHD8, CHEK1, CHI3L1, CHRNA7, CIT, CITED2, CLPP, CNR1, COL8A2, COPS5, COPS6, COQ7, COQ9, CORO1A, CPAP, CRIM1,
CRYAA, CTCF, CTNNB1, CTNNBIP1, CUL1, CUL3, CUL4B, CX3CL1, CX3CR1, CXADR, CXCL12, CYP19A1, DAD1, DAXX, DCAF1, DCK, DCN, DCTN1, DDX11, DDX17, DHX58, DHX9, DIDO1, DKC1, DNM1L,
DNMT1, DNMT3B, DOT1L, DRD2, DUSP1, EDAR, EHD4, ELAVL4, ELOA, EMX2, ENTPD5, EPM2A, EPO, EPOR, ERBB3, ERCC1, ERF, ESR2, ETS1, ETV2, EYA1, FAIM, FAS, FASLG, FAT4,
FBLIM1, FBXL5, FCMR, FGF10, FGF2, FGFRL1, FKBP8, FKTN, FNIP1, FOS, FOXA1, FOXA2, FOXI1, FOXP3, FRAS1, FSHR, FXN, G2E3, G3BP1, G6PD, GADD45GIP1, GAL, GATA4, GATA6, GBA2,
GCLC, GCLM, GDF11, GFRA3, GJC1, GLIS2, GLMN, GLMP, GNL3, GPX1, GPX7, GREM1, GRIA2, GRN, GSTM5, GSTZ1, HAND2, HAX1, HDAC2, HELLS, HEXB, HIF1A, HLTF, HMOX1, HNF4A,
HPCA, HSPA1A, HSPA1B, HTRA2, HTT, HUS1, HYOU1, ID1, IGF1, IGFBP1, IKBKB, IKBKG, IL10, IL15RA, IL34, IL6, IL6R, ILF3, ILK, ING1, ING2, INPP5F, INSM1, IQGAP2, ITGA1,
ITGB1, IVNS1ABP, JUN, KAT14, KAT2A, KAT7, KCNJ6, KCNMA1, KDM1A, KDM2B, KIDINS220, KIF14, KIF20B, KIFAP3, KITLG, KLF10, KMT2B, KRAS, KRT17, LAMA1, LAMA5, LBR, LDLR, LECT2, LEMD3,
LEPR, LGALS3, LGR4, LIG4, LIN7C, LRP2, LRRK2, LYNX1, LZTS1, MAD2L1, MAD2L2, MAFB, MAP2K4, MAP2K5, MAP3K1, MAPK1, MAPK14, MAPK7, MAPK8, MAPKAP1, MBOAT7, MCM10, MCPH1, MDM4, MECP2,
MEIOB, MERTK, MIS18A, MKS1, MPG, MPI, MRTFA, MSRB3, MUC2, MUC5B, MYC, MYCN, MYD88, MYMK, NABP2, NBN, NCKAP1, NCOA5, NCOA6, NCSTN, NEUROD1, NFAT5, NFE2L2, NFKB1, NFKB2,
NFKBIA, NFKBID, NFYA, NHEJ1, NOG, NOL3, NOS3, NOTCH1, NOTCH2, NOVA1, NPAS4, NPM1, NR1H4, NR4A3, NRIP1, NTRK2, OGG1, OSR1, PAFAH1B1, PAK4, PARG, PARK7, PARL, PARP1, PARP14,
PAX2, PAX8, PAXIP1, PCTP, PDCD1, PDGFRA, PDGFRB, PELI1, PEX11B, PINK1, PIP, PITX3, PKD2, PKHD1, PKNOX1, PKP3, PLCG2, PLP1, PNP, PNPLA6, POLB, POLG, POR, POU2AF1, POU3F3,
PPARD, PRICKLE1, PRKCD, PRKCQ, PRKDC, PRKN, PRNP, PSEN1, PSEN2, PTGS1, PTGS2, PTHLH, PTPMT1, PTPRC, RAC1, RAD51, RAD54L2, RAF1, RASA1, RB1, RB1CC1, RBBP6, RBCK1, RBL2, RBX1,
REL, RELA, REST, RET, REV3L, RGN, RHEB, RLN1, RNASEH1, RNF7, RNF8, RORC, RPL22, RPS6KA5, RPS7, RRM2B, RRN3, RUNX1, S1PR1, SALL1, SARM1, SEC23B, SEC61A1, SELENON, SELENOP,
SEPTIN9, SERPINB9, SESN2, SFN, SH3BP2, SHARPIN, SHH, SIRT7, SIX1, SLC18A1, SLC18A2, SLC20A1, SLC22A3, SLC29A3, SLC40A1, SLC8A1, SMAD5, SMAD7, SMG1, SOD1, SOD2, SOS1, SOX11, SPIB, SPINT1,
SRRT, SSBP3, SSR3, ST14, STAT1, STAT3, STAT6, STIP1, STK4, STK40, STUB1, SUMF1, SUZ12, SYK, SYNGAP1, SYVN1, TAL1, TBX1, TBX4, TCAP, TCOF1, TERC, TERT, TFAM, TFAP2B,
TFAP2D, TFRC, THOC1, TIGAR, TIMP3, TJP2, TLR2, TLX1, TNF, TNFRSF18, TNIP1, TOPBP1, TP53, TP53BP2, TP63, TP73, TPP2, TPT1, TRAF2, TRAIP, TRIM54, TRPV5, TSC1, TSC2, TTN,
TUBB2B, TULP3, TWSG1, TXN2, UBD, UBE4B, UBR2, UBR5, UCP2, UGCG, UPF1, USE1, USP10, USP14, USP22, USP4, VASN, VCL, VEGFA, VPS41, WASHC1, WT1, XBP1, XIRP2, XRCC2,
XRCC4, XRCC5, XRCC6, YWHAQ, ZBTB17, ZBTB18, ZDHHC13, ZDHHC17

Set: increased cell death
increased occurrence of the cessation of function at the cellular level (Mammalian Phenotype Ontology, MP_0012556)
Link: http://www.informatics.jax.org/searches/Phat.cgi?id=MP:0012556
